Relations of Homo sapiens CYP1A1 in curated interaction databases, through Pathway Commons

CYP1A1 interacts with ACADVL (BioGRID) [PMID 26186194]; ACTBL2 (IntAct/BioGRID) [PMID 28514442, 33961781]; ADD3 (IntAct/BioGRID) [PMID 26186194, 28514442]; AFDN (IntAct/BioGRID) [PMID 26186194, 28514442, 33961781]; ALDH6A1 (BioGRID) [PMID 33961781]; ATF2 (BIND) [PMID 15546613]; BRD4 (IntAct/BioGRID) [PMID 26186194, 28514442, 33961781]; CAB39 (IntAct/BioGRID) [PMID 26186194, 28514442]; CHORDC1 (BioGRID) [PMID 33961781]; CKAP5 (BioGRID) [PMID 26186194]; CLN5 (BioGRID) [PMID 26186194]; CMTM5 (IntAct/BioGRID) [PMID 25416956, 25910212]; CREB1 (BIND) [PMID 15688015]; CSTF1 (BioGRID) [PMID 26186194]; CSTF2 (BioGRID) [PMID 26186194]; CSTF3 (IntAct/BioGRID) [PMID 26186194, 28514442]; CTNNBL1 (IntAct/BioGRID) [PMID 26186194, 28514442, 33961781]; CYB5A (HPRD) [PMID 6102994]; CYB5R3 (BioGRID) [PMID 26186194]; DIS3 (IntAct/BioGRID) [PMID 26186194, 28514442]; DTD1 (BioGRID) [PMID 26186194]; E2F1 (BIND) [PMID 11799066, 11799067]; E2F4 (BIND) [PMID 11799066, 11799067, 15525513, 15782160]; EIF2A (IntAct/BioGRID) [PMID 26186194, 28514442, 33961781]; EIF2AK2 (IntAct/BioGRID) [PMID 26186194, 28514442, 33961781].
CYP1A1 interacts with EIF2S2 (BioGRID) [PMID 26186194]; EIF3J (IntAct/BioGRID) [PMID 28514442, 33961781]; EIF4G2 (IntAct/BioGRID) [PMID 26186194, 28514442, 33961781]; EMG1 (IntAct/BioGRID) [PMID 28514442]; ETF1 (IntAct/BioGRID) [PMID 26186194, 28514442, 33961781]; GSTK1 (BioGRID) [PMID 26186194]; GTF2I (IntAct/BioGRID) [PMID 26186194, 28514442]; HDLBP (IntAct/BioGRID) [PMID 26186194, 28514442, 33961781]; HIBCH (BioGRID) [PMID 33961781]; HMGN5 (BioGRID) [PMID 33961781]; HPCAL1 (IntAct/BioGRID) [PMID 26186194, 28514442, 33961781]; HPCAL4 (IntAct/BioGRID) [PMID 26186194, 28514442, 33961781]; IQGAP1 (BioGRID) [PMID 26186194]; JUN (BIND) [PMID 15546613, 15688015]; JUND (BIND) [PMID 15688015]; LETM1 (IntAct/BioGRID) [PMID 26186194, 28514442, 33961781]; MCM2 (BioGRID) [PMID 26186194]; MCTS1 (IntAct/BioGRID) [PMID 26186194, 28514442, 33961781]; MINPP1 (BioGRID) [PMID 26186194]; MMUT (BioGRID) [PMID 26186194]; NAA15 (IntAct/BioGRID) [PMID 26186194, 28514442]; NAA50 (IntAct/BioGRID) [PMID 26186194, 28514442, 33961781]; NSDHL (BioGRID) [PMID 26186194]; NUCB1 (IntAct/BioGRID) [PMID 28514442]; NUP35 (IntAct/BioGRID) [PMID 26186194, 28514442, 33961781].
CYP1A1 interacts with OSBPL9 (IntAct/BioGRID) [PMID 26186194, 28514442, 33961781]; OTUB1 (IntAct/BioGRID) [PMID 26186194, 28514442]; PICALM (BioGRID) [PMID 26186194]; PIN1 (IntAct/BioGRID) [PMID 28514442, 33961781]; PKM (IntAct/BioGRID) [PMID 28514442]; PKN2 (BioGRID) [PMID 26186194]; POLR2A (BIND) [PMID 15899964]; PPP1R8 (IntAct/BioGRID) [PMID 26186194, 28514442, 33961781]; PSME1 (IntAct/BioGRID) [PMID 26186194, 28514442]; PSMF1 (IntAct/BioGRID) [PMID 26186194, 28514442, 33961781]; PTPN11 (IntAct/BioGRID) [PMID 26186194, 28514442, 33961781]; PYGB (IntAct/BioGRID) [PMID 26186194, 28514442]; QKI (BioGRID) [PMID 26186194]; RAVER1 (BioGRID) [PMID 26186194]; RBL2 (BIND) [PMID 15525513]; RBM12 (IntAct/BioGRID) [PMID 26186194, 28514442, 33961781]; RECQL (IntAct/BioGRID) [PMID 26186194, 28514442, 33961781]; RPRD1A (IntAct/BioGRID) [PMID 26186194, 28514442]; SBDS (IntAct/BioGRID) [PMID 26186194, 28514442, 33961781]; SF3A1 (IntAct/BioGRID) [PMID 26186194, 28514442]; SNX2 (IntAct/BioGRID) [PMID 26186194, 28514442]; SNX3 (IntAct/BioGRID) [PMID 26186194, 28514442, 33961781]; SYAP1 (IntAct/BioGRID) [PMID 28514442, 33961781]; TAF1 (BIND) [PMID 15899964, 15988478]; TBCE (IntAct/BioGRID) [PMID 28514442, 33961781].
CYP1A1 interacts with TCEA1 (IntAct/BioGRID) [PMID 26186194, 28514442]; TLN1 (BioGRID) [PMID 26186194]; TPP2 (IntAct/BioGRID) [PMID 26186194, 28514442, 33961781]; TSFM (BioGRID) [PMID 26186194]; TXLNA (BioGRID) [PMID 26186194]; UBE2M (BioGRID) [PMID 33961781]; USO1 (IntAct/BioGRID) [PMID 26186194, 28514442]; VRK1 (IntAct/BioGRID) [PMID 26186194, 28514442, 33961781]; ZMPSTE24 (IntAct/BioGRID) [PMID 26186194, 28514442, 33961781]; ZNF503 (BioGRID) [PMID 26186194].